# PRKX (protein kinase cAMP-dependent X-linked catalytic subunit)

Organism: Homo sapiens
Source: KEA3, PhosphoSitePlus 2021 library
Content: substrates from PhosphoSitePlus

Substrates (2):
- PKD1 (polycystin 1, transient receptor potential channel interacting)
- SMAD6 (SMAD family member 6)
